Organism: Mus musculus
Source: Gene Ontology annotations
Aspect: biological process
Evidence codes: IDA direct assay; IEA electronic annotation; IGI genetic interaction; IMP mutant phenotype; ISO sequence orthology

Genes annotated directly (10):
- Bcl10 (B cell leukemia/lymphoma 10): acts upstream of or within, IMP PMID:14614861
- Cblb (Cbl proto-oncogene b): acts upstream of or within, ISO PMID:26811477
- Cd300a (CD300A molecule): involved in, ISO
- Cyld (CYLD lysine 63 deubiquitinase): acts upstream of or within, ISO PMID:26811477
- Lck (lck proto-oncogene, Src family tyrosine kinase): acts upstream of or within, IDA PMID:14752163
- Malt1 (MALT1 paracaspase): acts upstream of or within, IMP PMID:14614861
- Ptpn22 (protein tyrosine phosphatase, non-receptor type 22 (lymphoid)): involved in, IEA
- Ptprc (protein tyrosine phosphatase receptor type C): involved in, IGI with Src (occurs in T cell) PMID:15661907
- Rc3h1 (RING CCCH (C3H) domains 1): involved in, IMP PMID:15917799
- Usp9x (ubiquitin specific peptidase 9, X chromosome): acts upstream of or within, ISO PMID:26811477

Further genes annotated to more specific terms (58):
- Lgals3 (lectin, galactose binding, soluble 3)
- Ada (adenosine deaminase)
- Dgkz (diacylglycerol kinase zeta)
- Cd160 (CD160 antigen)
- Ccr7 (C-C motif chemokine receptor 7)
- Card11 (caspase recruitment domain family, member 11)
- Csk (c-src tyrosine kinase)
- Fgl1 (fibrinogen-like protein 1)
- Rps3 (ribosomal protein S3)
- Dusp3 (dual specificity phosphatase 3 (vaccinia virus phosphatase VH1-related))
- Thy1 (thymus cell antigen 1, theta)
- Pawr (pro-apoptotic WT1 regulator)
- Ctla4 (cytotoxic T-lymphocyte-associated protein 4)
- Btnl2 (butyrophilin-like 2)
- Phpt1 (phosphohistidine phosphatase 1)
- Fyn (Fyn proto-oncogene, Src family tyrosine kinase)
- Ptprj (protein tyrosine phosphatase receptor type J)
- Itpripl1 (inositol 1,4,5-triphosphate receptor interacting protein-like 1)
- Cd80 (CD80 antigen)
- Cd28 (CD28 antigen)
- Cbl (Cbl proto-oncogene)
- Cd81 (CD81 antigen)
- Usp12 (ubiquitin specific peptidase 12)
- Lag3 (lymphocyte-activation gene 3)
- Dusp22 (dual specificity phosphatase 22)
- Pdcd1 (programmed cell death 1)
- Pdcd1lg2 (programmed cell death 1 ligand 2)
- Cd86 (CD86 antigen)
- Trat1
- Nck1 (non-catalytic region of tyrosine kinase adaptor protein 1)
- Elf1 (E74 like ETS transcription factor 1)
- Tespa1 (thymocyte expressed, positive selection associated 1)
- Taok3 (TAO kinase 3)
- Ubash3a (ubiquitin associated and SH3 domain containing, A)
- Sla2 (Src-like-adaptor 2)
- Cd226 (CD226 antigen)
- Cd274 (CD274 antigen)
- Lipa (lipase A, lysosomal acid type)
- Usp46 (ubiquitin specific peptidase 46)
- Ptpn11 (protein tyrosine phosphatase, non-receptor type 11)
- Ceacam1 (CEA cell adhesion molecule 1)
- Prkd2 (protein kinase D2)
- Ezr (ezrin)
- Fcer1g (Fc receptor, IgE, high affinity I, gamma polypeptide)
- Sh2d1a (SH2 domain containing 1A)
- Prnp (prion protein)
- Pvrig (poliovirus receptor related immunoglobulin domain containing)
- Ubr2 (ubiquitin protein ligase E3 component n-recognin 2)
- Laptm5 (lysosomal-associated protein transmembrane 5)
- Nectin2 (nectin cell adhesion molecule 2)
- Kcnn4 (potassium intermediate/small conductance calcium-activated channel, subfamily N, member 4)
- Btrc (beta-transducin repeat containing protein)
- Btn2a2 (butyrophilin, subfamily 2, member A2)
- Ptpn6 (protein tyrosine phosphatase, non-receptor type 6)
- Rab29 (RAB29, member RAS oncogene family)
- Ikbkg (inhibitor of kappaB kinase gamma)
- Ptpn2 (protein tyrosine phosphatase, non-receptor type 2)
- Rela (Rela proto-oncogene, NFKB subunit)

GO term: regulation of T cell receptor signaling pathway
Any process that modulates the frequency, rate or extent of signaling pathways initiated by the cross-linking of an antigen receptor on a T cell.
Identifier: GO:0050856
Synonyms: regulation of T lymphocyte receptor signaling pathway; regulation of T lymphocyte receptor signalling pathway; regulation of T-cell receptor signaling pathway; regulation of T-cell receptor signalling pathway; regulation of T-lymphocyte receptor signaling pathway; regulation of T-lymphocyte receptor signalling pathway
Parent terms: is a regulation of antigen receptor-mediated signaling pathway
Regulates: regulates T cell receptor signaling pathway
Child terms with annotated genes: negative regulation of T cell receptor signaling pathway (39); positive regulation of T cell receptor signaling pathway (27)
